# GO0060708 spongiotrophoblast differentiation

Organism: Rattus norvegicus
Source: miEAA, miRWalk GO mature

microRNAs (1):
- rno-miR-494-3p
